APOL2
Homo sapiens, miEAA, NPInter mature

microRNAs (19):
- hsa-miR-548b-3p
- hsa-miR-606
- hsa-miR-548a-5p
- hsa-miR-138-1-3p
- hsa-miR-33b-3p
- hsa-miR-548c-3p
- hsa-miR-4279
- hsa-miR-4326
- hsa-miR-548d-3p
- hsa-miR-548w
- hsa-miR-3183
- hsa-miR-548j-5p
- hsa-miR-548i
- hsa-miR-199a-3p
- hsa-miR-1224-3p
- hsa-miR-548h-5p
- hsa-miR-559
- hsa-miR-199b-3p
- hsa-miR-1304-5p
